# abdominal aortic aneurysm

Organism: Caenorhabditis elegans
Source: Alliance of Genome Resources disease annotations
Evidence codes: IEA electronic annotation

An aortic aneurysm that is located in the abdominal aorta.

Associated genes (38):
- tyms-1 (Thymidylate synthase): implicated via orthology, IEA based on TYMS (Hsa)
- K03B8.6 (uncharacterized protein): marker via orthology, IEA based on MMP9 (Hsa) | implicated via orthology, IEA based on Mmp9 (Rno)
- anmt-1 (Nicotinamide N-methyltransferase): implicated via orthology, IEA based on NNMT (Hsa)
- folt-1 (Folate transporter 1): implicated via orthology, IEA based on SLC19A1 (Hsa)
- gcp-2.2 (N-acetylated-alpha-linked acidic dipeptidase 2): implicated via orthology, IEA based on FOLH1 (Hsa)
- zmp-5 (Peptidase metallopeptidase domain-containing protein): marker via orthology, IEA based on MMP14 (Hsa), MMP2 (Hsa), Mmp14 (Rno), Mmp2 (Rno), Mmp3 (Rno); IEA based on MMP8 (Hsa) | implicated via orthology, IEA based on MMP1 (Hsa), MMP12 (Hsa), MMP13 (Hsa), MMP2 (Hsa), Mmp2 (Rno)
- mthf-1 (putative methylenetetrahydrofolate reductase (NADPH)): implicated via orthology, IEA based on MTHFR (Hsa)
- sod-3 (Superoxide dismutase): marker via orthology, IEA based on Sod2 (Rno)
- metr-1 (putative methionine synthase): implicated via orthology, IEA based on MTR (Hsa)
- nhr-114 (Nuclear hormone receptor 114): marker via orthology, IEA based on NR1H3 (Hsa)
- paf-2 (Platelet-activating factor acetylhydrolase homolog 2): implicated via orthology, IEA based on PLA2G7 (Hsa)
- mes-2 (Histone-lysine N-methyltransferase mes-2): marker via orthology, IEA based on EZH2 (Hsa)
- mec-6 (Mechanosensory abnormality protein 6): implicated via orthology, IEA based on PON1 (Hsa)
- K07E3.4 (formate--tetrahydrofolate ligase): implicated via orthology, IEA based on MTHFD1 (Hsa)
- nhr-208 (Nuclear Hormone Receptor family): marker via orthology, IEA based on NR1H3 (Hsa)
- jnk-1 (Stress-activated protein kinase jnk-1): implicated via orthology, IEA based on MAPK8 (Hsa)
- zmp-2 (Matrix metalloproteinase-B): implicated via orthology, IEA based on Mmp9 (Rno)
- acn-1 (Inactive angiotensin-converting enzyme-related protein): implicated via orthology, IEA based on Ace (Rno)
- gap-2 (Ras GTPase-activating protein gap-2): implicated via orthology, IEA based on DAB2IP (Hsa)
- cri-2 (Putative metalloproteinase inhibitor tag-225): marker via orthology, IEA based on Timp4 (Rno)
- zmp-6 (Peptidase metallopeptidase domain-containing protein): marker via orthology, IEA based on Mmp3 (Rno) | implicated via orthology, IEA based on MMP13 (Hsa)
- gcp-2.1 (Glutamate carboxypeptidase 2 homolog): implicated via orthology, IEA based on FOLH1 (Hsa)
- mtrr-1 (Methionine synthase reductase): implicated via orthology, IEA based on MTRR (Hsa)
- pat-2 (Integrin alpha pat-2): implicated via orthology, IEA based on ITGAV (Hsa)
- nmy-2 (Myosin-11): marker via orthology, IEA based on MYH11 (Hsa)
- poml-2 (Arylesterase): implicated via orthology, IEA based on PON1 (Hsa)
- zmp-3 (Matrix metalloproteinase-C): implicated via orthology, IEA based on Mmp9 (Rno)
- anmt-3 (Nicotinamide N-methyltransferase-like): implicated via orthology, IEA based on NNMT (Hsa)
- ced-3 (Cell death protein 3 subunit p17): marker via orthology, IEA based on Casp3 (Rno)
- F26E4.7 (FAS1 domain-containing protein): marker via orthology, IEA based on POSTN (Hsa)
- poml-4 (Arylesterase): implicated via orthology, IEA based on PON1 (Hsa)
- svh-5 (ETS domain-containing protein;Ets-domain protein): implicated via orthology, IEA based on Ehf (Rno)
- poml-3 (SMP-30/Gluconolactonase/LRE-like region domain-containing protein): implicated via orthology, IEA based on PON1 (Hsa)
- srp-2 (Serpin domain-containing protein): implicated via orthology, IEA based on Serpine1 (Rno)
- sod-2 (Superoxide dismutase): marker via orthology, IEA based on Sod2 (Rno)
- nmy-1 (Myosin-11): marker via orthology, IEA based on MYH11 (Hsa)
- ahcy-1 (Adenosylhomocysteinase): implicated via orthology, IEA based on AHCY (Hsa)
- paf-1 (1-alkyl-2-acetylglycerophosphocholine esterase): implicated via orthology, IEA based on PLA2G7 (Hsa)

Identifier: DOID:7693
Synonyms: AAA
Parent terms: is a aortic aneurysm
